Organism: Mus musculus
Source: miEAA, miRBase Cluster precursor

microRNAs (2):
mmu-mir-133b mmu-mir-206

microRNA set: chr1 20679010 20682887
